# Abnormal Skeleton Physiology MP:0001533

Organism: Mus musculus
Source: Enrichr library MGI Mammalian Phenotype Level 4 2024
Set type: genes associated with a phenotype
Resource: http://www.informatics.jax.org/

Genes (34):
Sh3bp2, Glg1, Ctsk, GULOP, Enpp1, Sparc, Cnmd, Col2a1, Adipoq, Csf1r, Mepe, Ncor2, Nr1h2, Inpp5d, Fzd9, Khdrbs1, Pcolce, Ccn3, Tnfrsf11a, Il10, Mmp14, Esr1, Tnfrsf11b, Mir140, Frzb,
Gsn, P2rx7, Col12a1, Pls3, Gsk3b, Smad3, Cd47, Apoe, Zmpste24
